Organism: Mus musculus
Source: miEAA, miRPathDB GO Biological process mature

microRNAs (19):
- mmu-miR-1224-5p
- mmu-miR-1968-5p
- mmu-miR-291b-5p
- mmu-miR-3475-3p
- mmu-miR-1960
- mmu-miR-331-3p
- mmu-miR-673-3p
- mmu-miR-335-5p
- mmu-miR-291a-5p
- mmu-miR-486b-5p
- mmu-miR-378a-3p
- mmu-miR-409-3p
- mmu-miR-3074-1-3p
- mmu-miR-493-3p
- mmu-miR-328-3p
- mmu-miR-486a-5p
- mmu-miR-5133
- mmu-miR-3058-5p
- mmu-miR-3077-3p

microRNA set: antigen processing and presentation of peptide antigen via MHC class I
